Organism: Homo sapiens
Source: Enrichr library Rare Diseases GeneRIF Gene Lists
Set type: genes associated with a disease
Resource: https://www.ncbi.nlm.nih.gov/gene/about-generif

Genes (30):
ABCA12 ABHD5 ALOX12B ALOXE3 CST6 CYP4F22 CYP4V2 DSC1 DSG1 FLG IL17A IL23A KLK5 KLK7 KRT1 KRT10 KRT2 LAMC1 LORICRIN NIPAL4 PNPLA2 PPARD SGPL1 SNAP29 SPINK5
STS SULT2B1 TGM1 TGM5 VPS33B

Gene set: Ichthyosis lamellar 1
